PADI2 (peptidyl arginine deiminase 2) (part 4 of 5)
Homo sapiens, GTRD 20.06

Method: at least one ChIP-seq meta-cluster of the factor in the promoter, -1000 to +100 bp from the transcription start site

Bound genes, continued:
CLDN16, EXT2, TANGO6, GHR, MYL4, FAM174B, ZNF264, PRDM6, ARHGAP17, RNA5SP293, AC018648.1, ZNF662, PDZRN4, ST20, ASS1P9, RPS20P23, ENSG00000229281, RN7SL248P, ENSG00000283518, GAGE13, NDUFA7, ENSG00000242951, DSCR10, AL353708.1, GGCT,
AC018685.1, MIR4300HG, ZNF365, ARHGAP32, CLCF1, MIR3142HG, TENT4A, FAM242D, AC024337.2, RNY1P9, GLRX2, IZUMO4, QPCTL, BCL3, TBC1D5, VAX2, TENM4, ADAMTS1, SLC35G1, RPEP6, AC113192.1, EMC8, SLC36A3, AP000593.3, ENSG00000251131,
ENSG00000264404, LOC100420990, RNU6-810P, AC027097.2, ENSG00000230204, KRT18P61, AC008897.3, ECT2, TCF12, ENSG00000233836, LIMA1, CIMAP1C, ENSG00000267693, UBAP1, AC034245.1, AC034206.1, ATP8B2, ITK, SLC20A1, LOC124902101, VN1R83P, LOC441711, AC073610.2, CCR6, ENSG00000241825,
FOLR3, RPL32P18, TRIOBP, KIF25, CCNDBP1, EZR-AS1, ZNF487, ANXA2, STRADB, ENSG00000283602, MIR4508, GPR35, KCNIP2, TMCO1, CCR9, TTC14, AC008799.2, NLGN1, AL157871.6, TMEM91, ENSG00000243440, CCDC43, AC007993.2, RNF213-AS1, PHF20,
CD247, ENSG00000245552, SLX9, CETN3-AS1, ENO3, ZNF235, ENSG00000279273, ENSG00000271483, LZTFL1, RN7SL553P, NES, CXXC1, RPL23AP61, VDAC3, HHATL, ZNF402P, LOC124900307, PEX10, WT1-AS, NFE2L2, ZIC4, UGP2, SULT2B1, SEC23A, ENSG00000250984,
COMP, PTPN7, ELP1, AL358393.1, PPP3CA, AC126407.1, EIF2S1, ENSG00000260976, ENPP7P2, TSGA10IP, ENSG00000234142, ATP6V1D, ATXN2, MIR5190, ENSG00000275630, FAM169BP, ENSG00000270435, CASC18, CIRBP, TNFRSF10B, RBPMS2, AC087280.2, LAMTOR5-AS1, ENSG00000213630, ENSG00000223117,
ENSG00000238290, PTCD2P2, CCT6B, FGF12-AS2, ZGRF1, MAL2, MIEF1, TSPAN10, ENSG00000271625, ENSG00000219163, LMX1A, LINC00494, FGD4, RBKS, AC010538.1, UMAD1, ENSG00000270890, NSMCE1, ABCG4, VPS26B, ENSG00000274541, RAB36, PLAGL1, ENSG00000236770, ENSG00000258680,
TAFA2, PITPNM1, ENSG00000254607, ZNF682, TRIM33, DDX56, FANCL, SC5D, COMMD9, ENSG00000259192, SLC22A5, NLRP3, CDH1, GRIP2, ENSG00000224484, PTPN23, LETM2, PTPRJ, ENSG00000226972, ENSG00000219681, MYBPC1, DLST, ST6GAL1, PRTN3, EFNA1,
ENSG00000232486, SNORD116-21, ENSG00000279444, EHBP1L1, OSBPL10-AS1, MIR548AU, CHRNA7, SEPTIN4-AS1, PPP4R2, KMT2D, NUDT19P4, PPP6R3, ENSG00000229758, MT1F, MPHOSPH9, RN7SL483P, CX3CR1, IMMP1L, TNC, MIR218-2, UGT8, MIR517B, ENSG00000232455, NPM1, SHLD2P3,
ENSG00000258996, RNU6-928P, RNU6-1134P, SRA1, GJB7, ENSG00000256035, HEG1, ENSG00000265179, IMPA1, ENSG00000236065, ZNF273, PIGW, EFR3A, ENSG00000234283, ENSG00000204194, AL160408.3, ENSG00000257723, MIR5002, RN7SL644P, CYB5A, FOXK1, RNY4P6, LINC00870, ENSG00000224067, ENSG00000230501,
RN7SL503P, ZBTB41, RN7SL735P, EFEMP2, IGLVV-66, LMO3, C3orf18, USP45, AC023825.2, AC010980.1, RPL7L1P12, FGF8, RPS2P49, SRP68, VTRNA1-2, LOC101926956, TRBV7-5, ENSG00000239670, LINC02971, NAA25, AC061975.7, RADIL, SOX21, AP001107.2, MRS2P1,
AC008737.3, NPAP1P6, AC005609.5, ENSG00000268266, PAFAH2, CDK5RAP3, ANO10, ENSG00000275733, OASL2P, ENSG00000241640, ENSG00000226072, CEP192P1, MIA, LINC00506, CHTF18, RNF39, ENSG00000280130, TMX2-CTNND1, NGRNP4, COL19A1, CRIP2, SIK3, CTDSP2, SLC25A46, NECAB1,
AC024028.1, RNU1-151P, AC034238.2, PRDM11, MTND2P11, RAB3IP, AL096828.3, ACAD8, AC025437.1, DIP2C-AS1, ENSG00000279021, ADGRG1, ARHGAP27, AP003900.1, NDEL1, RPL21P54, RPL10P13, SNAPC1, RPS6KB1, AL357033.1, EFTUD2, RGS18, ENSG00000261072, ANAPC11, ENSG00000215380,
METTL6, ATP6V1G1, LGALS8-AS1, EXOC3, C17orf67, HOXB3, AC087289.4, IQANK1, SMARCB1, PTGER4, GPRC5C, MIR1205, CLTC, SCYL1, ENSG00000256276, VN1R35P, TBX4, ABCF3, KCNB2, LINC00310, EGLN1, ENSG00000201423, ALG8, LENG8, ENSG00000280890,
ENSG00000250348, MFAP3, ENSG00000257296, AC078778.1, LINC01613, MTHFD1L, INTS1, TESK2, ENSG00000122043, LOC105370802, NUB1, RPS12P29, RPL26L1, RN7SL760P, LOC112267977, LINC01854, MMP20-AS1, ENSG00000224825, NAGLU, MPP3, ENSG00000257953, RPL34P21, ENSG00000235579, PURA, ENSG00000224700,
ENSG00000235454, APLP2, AL355310.3, NCOR1, NSUN3, C16orf46, ENSG00000206417, HCN3, RPL21P128, OSMR, OCLM, AC084035.1, DNAAF11P1, LINC01142, RAB4A, HELLS, MATN1-AS1, SIPA1L1-AS1, SEPTIN1, AC007349.2, SLCO1A2, RN7SL698P, PMFBP1, SPX, ENSG00000240800,
ENSG00000206120, AC104472.1, SLC38A2, GATAD2A, ENSG00000226183, ENSG00000253395, ID4, ZIC1, SLC25A16, GSTP1, POU6F2, AC073862.1, SNORD36C, DEMA1, TSSK1B, MBL1P, FBLN2, LINC02282, ENSG00000237722, SUSD3, AC121333.1, LYST, SNRPF-DT, RASGRP2, E2F3,
RNU6ATAC29P, HOXD12, RNF32, NFATC3, ACP3, MIR585, LINC01726, USP7P1, RABGGTB, KNSTRN, MS4A1, CEBPZOS, BRI3, AC012506.3, SNAP23P1, MIR1237, GORASP1, SERP1, ARL6IP6, MRLN, ENSG00000235280, ZBTB9, AC018767.2, LRP5, IGLV2-23,
OTOA, ZDHHC20, PTPN9, SLC9B1, GK5, TRIM28, GNB5, ZAP70, ENSG00000272508, AC011465.1, ENSG00000258535, SNORD88A, ENSG00000224458, HNRNPH1, NCF2, H1-9P, AC004528.1, IGHJ3, TSACC, ENSG00000259678, EEF1AKMT2, MIR6749, TMEM177, ENSG00000280061, NDUFB4P6,
ABCC2, SLC25A25, NOC4L, CRAT, LINC02639, GCNT1, ENSG00000258886, ENSG00000258989, GYG2, AC002563.1, PLPP5, LINC01922, FCRL4, RNU6-1170P, MYRIP, TMTC1, RBM12B-DT, BTNL9, ENSG00000227038, LIN37, GNG4, HERC2, HVCN1, NUMA1, ELMO1-AS1,
ENSG00000219891, NDRG1, IL15, KDM5B, AC092718.5, ENSG00000235082, PSMD7-DT, ENSG00000235689, VEZTP1, SH3BP5, RPS18, PDZK1P1, AC008641.1, NXNL1, CYTH1, ABCC1, TPRXL, BRIX1, ENSG00000255864, ENSG00000256852, ENSG00000243609, LAMB2, TRGJP1, AC009041.4, AC100791.2,
TAF13, ENSG00000231799, ZNF492, SP100, ATP8B1-AS1, ENSG00000232917, EFHC1, AC107926.1, RNU6-657P, ENSG00000235816, MS4A13, GPAT3, CCDC63, CLEC4F, ENSG00000236015, CFAP91, LINC02909, ENSG00000231546, FNBP1L, BMAL2-AS1, CEP350, ZNF641, CPVL-AS2, IFT38, PHF14,
TRIM40, ENSG00000196295, HOXD3, ENSG00000273259, MAP1A, ENSG00000265352, DOC2A, KALRN, GPR160, GPNMB, PLCE1, AHRR, LOC646112, TFGP1, LOC107985028, RN7SKP160, AKNA, GOLGA7B-DT, ENSG00000279655, WNT5A, ARSI, ADAM6, ENSG00000237008, LAX1, CCDC144CP,
MYO1B, ESAM-AS1, CXCL17, SLC36A1, MIR4511, COTL1, KCNJ9, ENSG00000254755, ENSG00000248740, LINC01487, ENSG00000263604, GRINA, MIR3927, SPINK13, LOC100533643, RFESD, LOC101930276, KHSRPP1, NDUFV3, FARP1, ENSG00000231461, CDC42BPB, ENSG00000236257, NBR1, MAP3K10,
AP3S2, DHRS13, MBNL1-AS1, HMGB1P50, ENSG00000213201, SIRT7, PML, ENSG00000249996, LINC02026, AC022915.3, AP000282.1, DNAH10, RFX5, TESC, ENSG00000254286, IGHD6-6, CPA3, NGRN, BNIP3P24, HMGN1P5, SHQ1, DAP3, WFDC8, H2BC5, CDCA5,
DCD, NRL, ALDH7A1P1, FHIP2B, IGHD, OSGIN1, RBM12, SMG9, NTPCR, TDP2, ARB2A, MAN2C1, NR5A2, SINHCAF, ENSG00000271149, ENSG00000254010, EFCAB13, ENSG00000227077, ENSG00000263020, ZFTRAF1, LDLRAD4-AS3, DTX1, NOTCH3, RNU6-1149P, TXN,
IER5, AC091891.1, DTHD1, IQGAP1, ENSG00000243025, ENSG00000229299, APOH, AC005180.2, ZFR, ENSG00000256633, SLC25A29, ENSG00000226468, GARS1, AC023078.1, ENSG00000236818, CCDC137P1, ITPRID1, PTGER1, SLC38A1, AC063948.1, TGIF2, HYDIN, ENSG00000256159, AC006065.4, PSPN,
MAGI2-AS3, THAP11, IQCK, LINC02737, ENSG00000199622, MON1B, AC026471.4, ASIC1, ENSG00000249572, ARLN, OSER1-DT, GALR1, PTH2R, FGFR3P6, ROBO3, AC104036.1, BCL2A1, ENSG00000254262, AC104002.3, RBM18, CTSK, ENSG00000226905, RNU6-1257P, CAMK1, ENSG00000215840,
DCTN5, SPRY4, FGFR1, RBFOX2, ENSG00000277217, ENSG00000273049, SRRT, SNRNP40, COQ6, CRX, ST8SIA4, PIAS3, AL158835.2, RNU6-795P, ENSG00000214533, SLC12A7, RASSF4, TM2D2, ENSG00000257844, ENSG00000254023, KLF6, IGHD7-27, ALPG, KNL1, TALDO1,
CLSTN2, PIWIL2, ENSG00000254331, AC079949.2, CHST13, ENSG00000223513, RNU6-231P, STK25, RN7SL837P, PRDM6-AS1, RPAP3, LGALS12, RHOV, ENSG00000202360, RPS2P10, MCF2L, CDR2, GANAB, LHFPL2, DNMT3A, ARHGEF37, MAP3K3, ENSG00000270814, KRT18P20, SNORD10,
AL359636.2, OTULINL, GLG1, LINC02029, CT66, UCMA, ENSG00000237418, TOMM20P2, APCS, RNU6-249P, ENSG00000267500, ENSG00000220986, GRM4, LOC101928525, LOC124906144, FBN1-DT, SNHG4, FKBP15, LINC03033, PDE9A, ENSG00000231612, RN7SL377P, ENSG00000254638, NUP98, ARHGAP44,
MCTP2, LOC105376034, ENSG00000254884, H2BC2P, ENSG00000201510, SETD2, SLC17A8, ENSG00000257883, DGKK, POLG2, OR7E110P, ENSG00000266501, BTG1, RBM26, PSMA4, ENSG00000224677, MIR5092, QSER1, ACSBG1, AC114501.3, LINC02537, OSCAR, RPL30P1, COX7C, TRAF4,
DSP, SH3BP4, OR52B6, SERPINA2, ENSG00000239559, ENSG00000258739, STAT2, LINC02541, ODF2-AS1, G3BP1, ENSG00000267199, SLC25A20, HSPA8P3, NDUFC2-KCTD14, ZNF581, ENSG00000258785, ADAMTS8, RTP4, H2BC8, MED13, MBTD1, TPI1P2, CCDC146-AS1, SLF2, AC106820.4,
SNORA58B, METTL1, RPL5P3, GPR61, RPL4P3, KCNG3, ENSG00000233124, NMT2, ENSG00000259924, RNA5SP301, MIR152, AC244100.4, GSTM5, DNAJC2, MIR137HG, ENSG00000256514, ENSG00000249209, MAP3K12, ATOSB, LINC01744, HOXA-AS3, ENSG00000271275, KRTAP16-1, AC103691.2, FASTKD1,
SQSTM1, OR8T1P, ENSG00000227087, ENSG00000235489, TRIM68, ERBB3, IGLON5, BRWD1P3, RGSL1, TPT1P3, CYP51A1-AS1, ZNF202, GPS2, AL354813.1, NME7, AC093732.1, ENSG00000249372, LRP4, MB, SMIM20, CCDC91, TGIF1, MTG1, LINC01523, LRRC52,
KHNYN, RNU6-384P, FASN, ZNF207, ENSG00000224426, SPPL3, ZNF506, AC012508.2, FJX1, PALB2, BLCAP, RN7SL737P, BCAM, TRGV2, SLC12A4, ENSG00000251463, AC048382.1, ENSG00000223452, ENSG00000253512, MIA2, PTPRH, TAF8, DBF4B, SEPTIN14, CCL16,
PRR35, RXRG, RPS5P8, GJA8, JMJD8, RPL23AP1, AC024075.3, AC018645.3, ADA2, ENSG00000225275, ENSG00000277511, ENSG00000215483, CAPN5, BMPR1B, ENSG00000259950, SNTG1, EXOC2, AL445645.1, ATP5ME, LRP2, KCNE3, APC2, ATP10A, IL38, ENSG00000186448,
LINC03123, LRIG3, LRP4-AS1, THSD4, ENSG00000279737, GNAS, ENSG00000241907, BAX, URGCP-MRPS24, HOOK3, ENSG00000281635, SNHG35, PDCD10, PCP4, DIS3L2, GLYCTK, DNAAF11, CABP2, ENSG00000213560, EHHADH, HRK, ENSG00000255308, SNX22, ADCY9, NPRL2,
IDE, NEK9, PMF1-BGLAP, RPS27AP8, SH3BP1, ENSG00000267446, ATP6V1H, RPS2P30, COMMD10, CALD1, FBXL22, DHX15, KCTD13, SORBS3, ENSG00000236349, AC009720.1, ENSG00000235060, AC026688.2, ENSG00000228085, KRT8P19, AL121839.2, P3H4, TTC12, ENSG00000230284, TMC8,
NOS1AP, EPB41L3, ENSG00000227313, ENSG00000251619, SOX9-AS1, LINC01551, CRMP1, CNTNAP4, MIR602, USP19, EPB41L2, S100A7A, WARS2, KDM4A, IFT74, GDAP1L1, SLC75A1, ENSG00000259750, RNA5SP324, XXYLT1-AS1, C17orf47, AC080075.1, MTAPP2, ADAMTS2, ENSG00000225870,
EEF2, TACR1-AS1, PHLDA1, RPL4, ZNF101P2, RPS17P10, LINC02057, GALNTL5, LACTB, RN7SL116P, CCSER2, ENSG00000254223, RN7SKP190, ENSG00000279711, TMEM120A, GUF1, ADCY8, PARD6G-AS1, DNHD1, ENSG00000249779, MRGPRD, DHFR, RPL7AP71, RPS6KC1, ENSG00000251450,
ENSG00000254842, LINC00839, FAM133FP, GTPBP8, TMOD2, PLK1, CRPP1, DEGS1, LINC01657, ING1, ENSG00000257921, KCNS2, AC087277.2, ENSG00000270874, TIMM23B, ENSG00000238221, AL031775.1, LRRC58, KLK2, LOC107984948, LINC02997, SDR16C5, TPRN, AL132671.1, LOC105370061,
ENSG00000277041, AC010907.2, SEPTIN7P9, CEP192, AC087222.1, LOC100419293, BLVRA, ENSG00000277568, LOC124900380, ENSG00000261039, SPMIP4, FGF18, ENSG00000265038, DUSP3, PIGP, CFAP54, MIR3178, LOC100130357, ENSG00000251151, SLC6A9, ENSG00000259569, INTS2, POGLUT1, ENSG00000232375, ENSG00000225806,
NDUFA12, AL357054.4, LINC01565, SOD1, RALGPS1, TRIP4, CSE1L, MAS1LP1, ENSG00000262651, ENSG00000271652, AC009654.1, ENSG00000279586, ASB16-AS1, METTL13, ENSG00000272617, MANSC4, LINC00301, MYOCOS, CDC73, DEFA6, LUC7L2, HNF1B, SLC25A3, TEX29, FKBP4,
CPB1, CGN, MAP4K3, PECAM1, DDX18P3, NOP58, LINC03133, WDR6, ENSG00000280064, AC009126.1, CARNS1, CEP95, KLHL27, ENSG00000239455, RNU6-1083P, SLC31A1, PEX6, ENSG00000279133, NFIA, ENSG00000265313, AC074011.1, SAG, TRIP13, ENSG00000244159, LARP4B,
ENSG00000258128, LOC107986400, EPHX2, AC011840.3, IL17REL, LYZL6, MAPK6, ZNF566, SUB1, RN7SL670P, ABHD14A, ENSG00000279546, AC090510.3, CAPN9, HOXC6, SDS, TNR, TATDN3, AGGF1P6, MIR1255B1, CIBAR1P2, AAK1, ENSG00000270371, UBXN11, ZNF81,
ENSG00000271101, ENSG00000248682, NMRK1, ZNHIT3, SEC61A2, ASB16, TP53TG1, ENSG00000258071, NDUFB4, ENSG00000279465, LIMS1-AS1, AL139142.1, ENSG00000283396, KRTAP19-2, PIGQ, RNY3P13, USP34-DT, THSD7A, VEZT, SDR42E1, POLK, G6PC1, ARHGEF18, ENSG00000241211, KIDINS220,
SRRM4-AS1, AC092634.4, AC022400.2, SNX16, AC063943.1, AC092447.8, ENSG00000225813, COMMD5P1, NUDT4, EEPD1, RN7SL783P, PRND, RINL, MAU2, F2, MIR4258, PRRX1, TKFC, LRRC14B, ESPL1, SPAG1, MTND4P16, DGKI, ENSG00000242242, ENSG00000270761,
CEP55, NR2F2, AC018695.4, ENSG00000273933, TPH2, TFEB, VPS45, ENSG00000181355, CDIP1, PPP1R10P1, RNVU1-17, COL4A2, AC069285.2, MORF4L1, NSA2, PAMR1, CR1, AL512288.1, ENSG00000226356, LRP11, RBM39, SH3TC2, DNAJC8, PRSS55, AC007546.1,
IGF2BP2, RNA5SP77, PODXL, AC068397.1, CPLANE1, ADD1, CDIPT, AL136982.2, UPP1, ENSG00000214405, TG, YAF2, MIR609, ENSG00000279173, ENSG00000256804, ERGIC2, KCTD2, RNU6-525P, CRK, ENSG00000270870, CACNA1B, KLF10, ENSG00000283467, SPA17, OR8B10P,
BTNL8, PIK3AP1, BBS5, ARFGEF1, ENSG00000213050, AL158834.1, RNU6-832P, GEMIN5, KLK3, NCAM1-AS2, PLEKHA8P1, ACTR6, FAM193B, ENSG00000255001, ENSG00000251279, GOLGA1, PSPH, ZNF496, STRN4, ZNF451, ENSG00000265060, CLIP4, WDR89, NFYC, STXBP2,
ENSG00000225603, DHX29, VPS52, AL117339.4, EPB41, NECAB3, ENSG00000229664, DAW1, ARRB1, AC099314.1, AC105389.1, AL929236.1, LOC647132, SMBD1P, PRPF39-DT, MSL2, CALB1, SMAD3, SYTL1, PLPPR2, AC011473.1, BTN3A3, TM7SF2, RPS18P5, CAPN9-AS1,
ENSG00000275550, ENSG00000254225, XIAP, UROS, NEK2-DT, SOX9, ENSG00000275939, AL691515.2, TTC22, AL360091.2, AC012640.3, GAS2L3, ADGRB2, GALNT6, PTPN14, MAX, ENSG00000258924, KLHDC8B, ENSG00000260493, RNU1-58P, KCNJ2-AS1, ENSG00000279343, ATP1A1, CRLF3, ENSG00000215156,
AIMP2, PARVA, TRMT6, LINC00856, STK32C, ZHX2, Z73495.1, MYOCD, ZNF66, KRT8P31, CPA6, TNIK, ENSG00000268222, ENSG00000237719, AC015795.1, AF106564.1, AL354696.1, STT3A-AS1, PTS, DNAI7, TRGC1, ENSG00000256615, ENSG00000281969, ECEL1P2, TMED5,
KIF2A, ENSG00000236030, ENSG00000270492, ENSG00000249460, PPP2R2D, HOXD11, CKAP2L, ENSG00000279813, AGAP3, ENSG00000232241, C1orf185, FOLH1, POLA1, RNU6-638P, GM2AP2, RAP1GAP2, GLDN, DTX3, ARID2, ADGRA3, ELL2P2, ENSG00000187695, LINC02033, ENSG00000131885, ENSG00000279326,
IFITM5, CCN6, RNU6-575P, SLC25A6P6, SNORD114-31, LOC651644, AC005162.2, ENSG00000231150, ENSG00000242552, ENSG00000267184, EZHIP, AL161785.2, HDAC1P2, AL390786.1, AC020978.5, ENSG00000260445, LOC402192, ENSG00000279648, OR5M10, SRM, TOR1A, U62631.1, RPS15P1, HS3ST3A1, MIR493,
CHAC1, BAMBI, ENSG00000254388, IGLCOR22-2, NPAS4, ASS1, ENSG00000257847, LOC105373418, MPPED1, ATP6V1FP2, LINC01192, LCMT1-AS2, AC006947.1, FANCD2P2, GAB2, ACVR2B, MAT2B, TMEM78, ENSG00000270798, TRBV8-1, ZNF839, ENSG00000274730, ANXA4, CDC123, ENSG00000261427,
ENSG00000278400, PXDC1, LINC01703, ENSG00000283016, RN7SL478P, ADGRB3, FENDRR, ABCC6, SLC6A16, ENSG00000272639, COP1, SPDYE4, RPS5P2, ENSG00000270381, PDXDC2P-NPIPB14P, ENSG00000271013, ENSG00000264860, BRD7P2, CSAD, NT5C1A, AHSA1, PHLPP2, NAALAD2, IPO9-AS1, ENSG00000280124,
GFAP, ENSG00000253666, LOC124904809, ZSCAN23, ENSG00000234352, SLC1A2-AS1, ENSG00000275942, EPB41L1, MEIOC, SSR1, NSD3, AC018616.1, CLVS1, ENSG00000213645, NPY6R, AL358215.1, ENSG00000217585, LOC105372348, RN7SL431P, ENSG00000273658, PSMD7, CIBAR1, IPO8, MCM2, LINC01844,
ARHGAP40, DPYSL3, RNU6-204P, ENSG00000248807, CCDC54, SLC26A4, NSMAF, SDHD, RNU4ATAC12P, FAM9C, ENSG00000280132, ZNF827, GAPVD1, RPL12P45, FN3KRP, ENSG00000280183, AC137590.2, RNU1-96P, FAM25G, ENSG00000186301, MIR4644, SLC30A5, ENSG00000237953, GRK1, ENSG00000236514,
GTF3C6P3, ANKHD1, DGKE, MRAS, MLF1-DT, JPH2, OSER1, DIXDC1, AC080013.5, RNA5SP233, RN7SKP152, LOC124900330, SCHIP1, FOXD2-AS1, C10orf105, ENSG00000235955, KCNH5, ENSG00000279113, ENSG00000229892, RNU4-42P, ENSG00000270713, SLC25A22, CST13P, NT5DC2, COL21A1,
ENSG00000253961, FBXL2, TTC7A, KIN, ENSG00000182257, ENSG00000253963, POLRMT, ZNF493, FBXL19, ENSG00000203709, ENSG00000254367, OXNAD1, ENSG00000225098, KLHL31, ATAD3C, XKR9, ST3GAL5, ENSG00000237861, ENSG00000254979, SMIM32, CRYBA4, AFF3, ENSG00000213409, ENSG00000275673, MIR4536-1,
ANO4, ENSG00000217527, ERVMER34-1, MON1A, CWC25, AC044839.2, OSBP2, AL022341.2, MYPN, IAH1, LINC02275, GFOD1, ENSG00000238022, SCARNA22, CCDC88B, AL162311.1, PTPRR, WDR75, LINC01547, AC120042.1, MIR6893, QNG1, ORMDL2, ENSG00000231726, SORCS2,
PKM, EHF, ENSG00000279640, RNU1-83P, IPO8P1, GATA3-AS1, LINC02763, HIBCH, NFRKB, KCTD21, AP003419.3, ENSG00000227616, AC084082.1, LHX6, BFSP2, KANSL1-AS1, ENSG00000254489, INPP4B, CYP2W1, ZMYM4, SORD, LBR, COX6CP15, NTAQ1, LINC02325,
ENSG00000259652, MPP2, TMPRSS4, ZFC3H1, ENSG00000236062, CCDC185, AC020658.3, RPS2P29, RN7SL148P, ENSG00000262561, SPAST, AC138646.1, NXPH1, ZSCAN12, MT1M, UBE2T, F5, ARF3, RYR3, CEP295, ADAMTS18, PITPNC1, ENSG00000159216, TMX2, ENSG00000235808,
PJA2, CEACAM3, KCNJ15, EEF1E1, CELF1, ZKSCAN7, JAKMIP1-DT, ENSG00000229792, AC020891.3, GULP1, SLC35C1, MIR103B2, ENSG00000234689, IGSF8, AP003467.1, RNA5SP68, ENSG00000232727, VPS37D, EIF4A1, CROCC, ENSG00000213174, CTNNB1, CATSPERE, HCP5, DUBR,
CLK3, TTLL10, RNF19A, RAB37, ENSG00000283197, SYS1, SNHG11, SCEL-AS1, AKAP2, ENSG00000247311, GLO1, RELL2, LINC02665, ZFAS1, HDAC6, SRSF2, SNORD2, NBEAL2, YIPF3, ENSG00000255232, PIP4K2C, KRT8, ENSG00000248796, AP005131.1, GARIN5A,
GALNT17, MNS1, POM121L2, RN7SKP49, AMBRA1, CASC3, RAB7A, MEI1, FITM2, IGHVIII-26-1, IAPP, REDIC1, AC015726.2, MYO5C, ZMYND12, PPARGC1B, DUSP14, ENSG00000248127, PHLDA1-AS1, AL391422.3, EIF3LP2, CCDC74B, TMEM72, ENSG00000229508, ENSG00000223646,
LOC100421028, LTBP3, ENSG00000244171, VPS13B-DT, KRT18P58, ACP1, HPS1, AC005740.4, H2AZ2-DT, ENSG00000283549, ERGIC3, ENSG00000240704, AC009955.4, KRT12, AC005746.1, SNRPN, ZNF517, ENSG00000176998, CHP1, PRKRA, ENSG00000256343, LINC00667, FSAF1, HACD4, ENSG00000214900,
WASH3P, LCE1C, MT-ND5, MKRN4P, LOC101927845, ATP6V1B1-AS1, FAM133GP, LCEP1, SEL1L3, ENSG00000271918, TBCK, ENSG00000226652, STAT4-AS1, HM13, IKZF5, ENSG00000187812, USP46, RDH12, PSMA6, GPATCH2, PKHD1-AS1, AC010280.1, RNU6ATAC24P, USP48, LOC124904695,
JADE2, AC013565.3, KCNIP3, AC000068.2, CLIP1, UTP4, RABGAP1L-DT, DNAJB6P7, SNX31, SIRLNT, ZNF257, ZNF143, ENSG00000255725, SDCBP, DHCR7, CMC1, ENSG00000255518, AL132655.1, LOC100422267, PAQR5, RNU6-1241P, MTSS2, CD8A, ENSG00000236519, PARP14,
LUC7L3, MIR1291, LOC124905349, PSME2P1, GPBP1, ENSG00000258452, TREML2, LINC01885, ENSG00000255403, RNF139-DT, CEACAMP1, ENSG00000253320, MED12L, GPCPD1, ENSG00000253438, RPL13AP18, NUCKS1P1, FAABTP, AL135924.2, SLC19A1, AL355581.1, PLCB4, OXSR1, MCIDAS, WWC2-AS1,
LINC01353, AL162734.1, KLK5, NT5C3A, VWA5A, KLC3, ENSG00000230005, RPS10, SUV39H2, SPRING1, OR10G7, IGHV1-18, ETS1, AL133304.3, ENTPD2, HSPA2, DDX46, AL359752.1, LINC01148, TMEM117, FRMPD4, ENSG00000232706, ENSG00000270132, ENSG00000282922, DUX4L37,
ENSG00000229143, ENSG00000259720, AL732292.2, TMEM59, IQCE, ZNF33CP, CLPP, BPIFA3, AL355314.1, ENSG00000145075, ENSG00000233211, ZNF667, AOC4P, ENSG00000244571, H3-3A, BLMH, DGCR8, ENSG00000237854, PPDPFL, CRYZL1, LONP1, TRA2B, COL4A3, HOTAIR, TNFRSF13C,
CDH9, ENSG00000258689, DIP2C, AC113194.1, FAM43A, SRP68P3, NFKBIA, AMPD2, ENSG00000260680, RNU6-159P, ENSG00000257680, RAB14, ENSG00000279658, AL355472.2, GEMIN4, SMPD1, GAS1RR, LOC105379109, KDM4D, ENSG00000250711, AC008026.3, PLEKHA6, C1orf146, LOC107984195, AK3P3,
SCML4, VN1R40P, SLC4A11, ENSG00000225078, MED28P6, AP003306.2, IFT46, PIMREG, GATA4, ENSG00000266184, SCAI, ENSG00000254213, CA13, AC048387.1, POM121L13P, SLC25A1P5, MIR4753, ENSG00000256134, AK8, LINC01498, AGPAT5, KIF1B, AL109914.1, KRT19P1, UBE2Q2P13,
ENSG00000236044, RPL5P5, ENY2, RPL37P19, ENSG00000270324, OVCH1, AL137230.1, UPK1B, MTND1P2, ENSG00000235748, CFLAR-AS1, LINC01704, UBA52P9, AP2B1, CYC1, HMGB1P31, AZIN1, RAP2B, RPL21P117, ENSG00000283421, FYN, AC106799.1, EXD1, FAM107B, AC020743.3,
RNU6-1232P, CHKA, CD82, ITLN1, PEX19, ENSG00000235290, DENND4B, ENSG00000278333, SCOC, DHX36, ENSG00000250962, ENSG00000233737, ENSG00000176343, TADA2B, TMEM210, IFI30, ENSG00000234061, SYNJ2, RNH1, ENSG00000264431, ENSG00000280198, EPHB1, UBXN7, RN7SL76P, ENSG00000256377,
ZNF516, RN7SL57P, ENSG00000231668, IFT20, DNAH9, NPPA, TOX-DT, PKD2L2, ENSG00000254944, ENSG00000224358, SACK1D, CEP76, ENSG00000250825, LOC100287148, IQSEC1, AC015818.8, ODF4, VN1R71P, ENSG00000279835, TCEA2, AC068792.1, AL359881.3, AL357093.1, PTER, ENSG00000256500,
DLK2, RN7SL68P, NOX4, TYMSP2, MCM5, RPS2P48, SNORC, OLAH, H3P11, TMC3, LOC105375341, HRH1, RAD1, SELENOT, GOLGA2P9, IST1, GASK1B, LINC02389, LOC124905012, ZC3H11A, ENSG00000231504, ANAPC7, GRM5-AS1, NPLOC4, AL359532.1,
SPIDR, ATG16L2, COL2A1, KCTD16, EPHB3, AC005899.6, AC136424.2, PKP2, ENSG00000264345, LOC124904403, NHERF2, COLQ, AC007849.1, AC091544.4, SNORA38, AL157888.1, LOC730338, ENSG00000226005, TMEM134, COL8A1, ENSG00000280331, AC105180.1, ATF7IP2, C3orf70, FGFR1OP2,
CDIN1, ENSG00000248840, ENSG00000254042, AC073288.2, NGF-AS1, BRINP3, CCDC171, CCNYL7, USP31, YTHDF3, ENSG00000271889, AGK, METAP2, VPS37B, ENSG00000250038, ENSG00000234644, NEK3, ENSG00000234937, LINC01271, TSC22D1-AS1, LOC105377203, AL121583.1, LY9, MRPS7, TLE7,
ENSG00000224207, MRPL11, VDAC2, SLC35F2, RPL13P4, ENSG00000262316, NID2, FAM13B, AP000487.2, ENSG00000268997, GMNN, PRKG1, LOC124902573, PTHLH, ENSG00000227590, HNRNPLL, AKR1C8, MAPK15, CCL3-AS1, PCSK2, ENC1, CALN1, GRIN1, AC026124.1, BBX,
MCF2L2P1, IL16, SUN1, PTCD3, ENSG00000228322, MFSD2B, RNASET2, KRT73, GHRHR, AC008759.2, LINC00964, B3GAT1-DT, AC134775.1, SNAP91, ENSG00000232259, RN7SL672P, OR10AD1, MTCO3P12, TPRG1L, AL355578.1, SF1, TMEM37, FRG1BP, ENSG00000238173, RNY3P11,
ENSG00000237882, NDUFB8P2, DHX34, SNHG19, ENSG00000246203, CCL4L2, AC097381.3, PTEN, MSI1, ARHGEF38, ENSG00000254879, LINC01425, AACSP1, MIR4429, RNU6-343P, LEMD3, ENSG00000244653, MYEF2, NUP107, IDO2, AP002340.1, PLD5, ENSG00000250705, WFDC13, IRGM,
PHC3, CU104787.1, ENSG00000276690, ENSG00000258251, CNDP1, ARID3B, SHROOM4, RAB6A, AC069213.1, SNHG32, WASHC4, GSKIP, CRABP1, ANTKMT, UBE2F, ALOX12P2, USP20, AC243312.1, SYNJ2-IT1, ENSG00000226945, M1AP, SLC1A3-AS1, DICER1, ATOH8, ENSG00000241946,
BBS7-DT, TFAP2A, CEACAM1, CYP24A1, AP2A2, GIT2, TOP1MT, ENSG00000246263, HHAT, TUBB8P11, AC018558.1, SFSWAP, ENSG00000236936, CORO1A, MTAP, ENSG00000236035, TSLIG2, ENSG00000237947, ENSG00000223841, RPL31P48, CNOT2, HPCAL4, SULT1A2, RNU6-642P, DCDC2B,
RNU6-41P, TCF4, NCBP3, MIR4455, NET1, LOC124900433, NMBR, MIR581, NEMF, MIR190B, DYNC1LI2-DT, AC024587.2, IQCB1, ANKRD62P1, MATN2, LOC124902665, ENSG00000259900, TUBBP6, ZNF37BP, ENSG00000228065, ENSG00000280450, PDRG1, ENSG00000270670, AC016526.2, PAX1,
MIR378G, AC104129.1, LOC101929662, TMEM123, RAB5B, RTP2, PPM1A, RBM4, ENSG00000196661, H2BC26, RAD51B, FLNC, ZNF280D, MTMR9, ADTRP, KRT33B, ENSG00000249286, ENSG00000249852, SORD2P, TXNDC11, DEPDC1-AS1, TSPAN19, USP54, PRKCZ-DT, TOMM6,
REXO1, AL606468.1, TMC6, LRCH3, LINC02067, NCLN, TRG-AS1, ENSG00000260990, ENSG00000220635, ITGAL, SIDT2, LINC03063, TAF3, KTN1, PACRG, KARS1, SEC14L1, ENSG00000278498, NACAD, ENSG00000241095, ENSG00000235095, STPG1, MSH5-SAPCD1, ENSG00000238141, ATP2C2,
ALKBH6, RAN, ENSG00000248668, PGPEP1L, ENSG00000225760, RPL7A, NNT, CDH17, AC122710.1, SGCE, DHX8, ENSG00000275312, ENSG00000230849, GNAI2, AC079031.2, RPS19P7, GRID1-AS2, ADRA1A, RIDA, ENSG00000233018, NOA1, SPEF2, ENSG00000258375, ENSG00000261472, ATM,
NDUFA2, SOX2-OT, NR2C1, AC008033.3, MIR3167, DAZAP1, CDON, CHILL1, DGUOK, C1QTNF1, METTL25B, TGFB1, AC099681.3, IKBIP, ENSG00000234664, FAM218A, LINC02236, COX10, ZNF785, ENSG00000277544, ENSG00000278745, PECR, ZNF19, LOC105371129, LOC105375826,
LINC02280, TSPAN18, DDX39B, DUOXA1, MIR4456, SENP6, EN2-DT, ENSG00000272081, ZNF722, LINC02281, ENSG00000251396, LSM14A, GSE1, GPC1, SUMO3, SCFD1, ENSG00000245970, ENSG00000283108, RPS10P14, RNU7-102P, PFAS, NUDCD3, ESM1, AC068768.1, SOS2,
LINC01276, LINC00222, ENSG00000255329, ENSG00000235534, LCOR, PIM2, FZD10, HMGB1P19, ENSG00000225415, ENSG00000259642, RN7SKP261, TRIM31, SLC17A1, AC004233.2, NUDT17, ENSG00000254275, DNAH2, OLA1, PGAM1, AC116021.1, TK2, GZF1, AL592295.4, RASGRP4, RPL27P11,
PIKFYVE, FAM222A-AS1, NME3, ENSG00000229048, DDI2, ENSG00000228252, COPS8P3, ATXN10, ENSG00000260905, PLEKHG5, MST1L, DPM1, NR3C1, HERPUD1, PRELID3BP4, FABP5P3, BCR, STAC, ENSG00000253810, SNU13, RPS23P1, ASMER1, SIGLEC11, RARS1, VPS51P14,
ENSG00000257576, LOC100420981, LINC02662, HSPB8, LOC100420930, SYNGAP1, MAPK8, IL6ST, PRC1-AS1, SEL1L2, GLMP, ENSG00000240419, ENSG00000228770, AC021422.1, LOC105374088, ENSG00000256293, YEATS2, IFRD1, LOX, RPS6KL1, HRH2, ENSG00000227621, AC078802.1, FLT1P1, RAPGEF2,
RNA5SP194, DPF3, C6orf62, CYP4F29P, ENSG00000259304, SNORA38B, GLYCAM1, CFAP61, DNTTIP1, LINC02743, POMT2, RN7SL332P, PCGF2, LOC101927557, FMN2, SNORA70E, TCF19, AC091564.3, HINT1, LYPD5, RPS27AP18, ROCK2, NAP1L1P1, LINC02633, ENSG00000227709,
CCNB3, POR, B3GALT4, CHRM3, BRSK1, RPSAP64, BNIP3P44, AC022431.1, AVL9, TRMT10C, ENSG00000270024, RGS8, AC005726.3, ALX3, TEX2, WSB1, RHOBTB1, SLC30A10, UBE2E1, AL691420.1, MOK, SMARCD1, PCDHGC5, CASP14, RGS13,
TMEM120B, HOXB-AS4, AL160006.1, MIR378A, BHLHE22, GABRB3, ENSG00000251605, LAMP3, MRPL42, LINC01682, GAS5, MIR4662B, TIAM1, CBARP, GRID1, FKBP11, MTND1P24, ADAMTS20, GOLGA6L2, AL591684.1, FILIP1L, AGBL1, INAVA, STAT4, SLC49A3,
ENSG00000260624, GGTA2P, IGFALS, POLG, ZNF491, AC024559.1, CCER1, AKAP6, ACVR1B, MTO1, DPY19L2P1, KRT18, GNAI1, TPBGL, LINC02352, ASB13, SNX29, LINC03048, MINPP1, PDZD2, ENSG00000254181, ASPSCR1, TMEM45B, LOC102723701, ENSG00000259215,
PDE5A, ENSG00000252888, LSM5, NPEPPS, ENSG00000236442, PTCHD4, RN7SL459P, RPS6KA2, RNU6-675P, MROH2B, CORO1C, ACAA1, HSPA14, ENSG00000234478, MIR619, ENSG00000253454, LINC02251, ENSG00000242088, LRIT1, ENSG00000205622, ENSG00000223538, ENSG00000255309, ENSG00000279703, ENSG00000257129, RPS13P1,
RNU6-925P, SLC15A2, AC027088.1, LRRC59, AC061975.4, AL137798.1, PANDAR, ENSG00000258212, C5orf34, STIM2, ENSG00000269622, KCNAB1, AL162151.1, CDH3, WWC1, ENSG00000225869, RPL7P12, LRRN2, NANOGNBP2, IFT122, POMGNT1, NQO2, LINC00852, SLC41A3, SARS2,
ENSG00000279557, NAT10, RPL7P25, RPA3, TRIM9, ATF3, ENSG00000260441, PTK2B, SSTR2, ENSG00000213433, ENSG00000280158, TBKBP1, TBC1D1, ENSG00000259349, LOC105372155, ADCY1, MAFG-AS1, ENSG00000256176, SLC27A2, ENSG00000249768, ZNF317P1, SH3D19, CPNE3, ENSG00000254103, ENSG00000257097,
CFAP45, LOC100533631, ENSG00000213604, PARP12, LY6E, SNORA41B, DYM, DDX11-AS1, CEMIP, LINC03152, ENSG00000256450, ZNF503-AS1, VINAC1P, FGF1, AC005696.2, TM2D3, CRTC3, SEC11A, ENSG00000183055, USP28, CWF19L1, RN7SL215P, SAMD15, TEKT1, TAC4,
MYCBP2, DEK, ENSG00000228112, LINC02848, ENSG00000258044, MIR99B, C6orf136, ENSG00000269035, ALDH1A2, LOC100421787, LYRM7, A1BG, ABRAXAS1P1, PCAT19, OGFR, LGR4, AC012435.3, CLTCL1, ENSG00000228674, AC016949.1, MTMR7, VWA7, GLUD1, LOC124900366, AC083841.3
